Organism: Homo sapiens
Source: DSigDB
Evidence: Therapeutic Target Database

Inhibitor (4):
CTSS, CTSK, CTSC, CTSB

Compound: GNF-PF-5434
